GO term: nuclear pore transmembrane ring
Species: Saccharomyces cerevisiae S288C
Database: Gene Ontology annotations
Description: A subcomplex of the nuclear pore complex (NPC) that spans the nuclear membrane and anchors the NPC to the nuclear envelope. In S. cerevisiae, the transmembrane ring is composed of Pom152p, Pom34p, and Ndc1p. In vertebrates, it is composed of Gp210, Ndc1, and Pom121. Components are arranged in 8-fold symmetrical 'spokes' around the central transport channel. A single 'spoke', can be isolated and is sometime referred to as the Ndc1 complex.
Identifier: GO:0070762
Synonyms: NDC1 complex; NDC1 subcomplex
Parent terms: is a nuclear protein-containing complex; part of nuclear pore
Aspect: cellular component
Evidence codes: IBA biological aspect of ancestor; IDA direct assay; IPI physical interaction

Genes annotated directly (3):
- NDC1 (Ndc1p): part of, IDA PMID:10684247; IDA PMID:19414609; IPI with POM34 PMID:19414609; IPI with POM152 PMID:19414609; 1 more
- POM152 (Pom152p): part of, IDA PMID:10684247; IDA PMID:19414609; IPI with NDC1 PMID:19414609; IDA PMID:7559775; 1 more
- POM34 (Pom34p): part of, IDA PMID:10684247; IDA PMID:19414609; IPI with NDC1 PMID:19414609; IBA
